Organism: Schizosaccharomyces pombe
Source: PomBase single-locus phenotype annotations

Genes whose perturbation gives this phenotype (1):
- dcr1 (dicer): dcr1delta (deletion, Chromatin immunoprecipitation experiment) PMID:27738016

Phenotype: decreased histone H3-K9 dimethylation at subtelomeric heterochromatin during G0
A cellular process phenotype in which the dimethylation of lysine at position 9 of histone H3 occurs to a lower extent than normal in subtelomeric regions occurs during G0 phase.
Identifier: FYPO:0007644
Synonyms: decreased histone H3 K9 dimethylation at subtelomeric heterochromatin during G0; decreased histone H3-K9 dimethylation at subtelomere during G0; decreased histone H3-K9 dimethylation at subtelomeric heterochromatin during cell quiescence; decreased histone H3K9 dimethylation at subtelomeric heterochromatin during G0; decreased histone H3K9me2 dimethylation at subtelomeric heterochromatin during G0; reduced histone H3-K9 dimethylation at subtelomeric heterochromatin during G0
Parent terms: is a decreased histone H3-K9 methylation during G0
